Organism: Macaca mulatta
Source: Gene Ontology annotations
Aspect: molecular function
Evidence codes: IBA biological aspect of ancestor; IEA electronic annotation

Genes annotated directly (2):
- RC3H2 (ring finger and CCCH-type domains 2): enables, IBA; IEA
- RC3H1 (ring finger and CCCH-type domains 1): enables, IEA; IBA

Genes annotated directly: enables, IBA (26):
A0A5F7Z7S6, A0A5F7Z8Z3, A0A5F7ZA72, A0A5F7ZBV9, A0A5F7ZDG8, A0A5F7ZIA3, A0A5F7ZKA1, A0A5F7ZPG5, A0A5F7ZV64, A0A5F7ZWL7, A0A5F7ZX02, A0A5F7ZY91, A0A5F7ZZ33, A0A5F7ZZ89, A0A5F8A0F8, A0A5F8A103, A0A5F8A5A2, A0A5F8A7E5, A0A5F8ACK1, A0A5F8AFW1, A0A5F8AGL5, A0A5F8AGV2, A0A5F8ALF4, A0A5F8ALL2, A0A5F8AR17,
A0A5F8ARJ5

Genes annotated directly: enables, IEA (9):
FMR1 DDX3X LARP6 METTL16 EPRS1 DHX9 CSDE1 ZC3H12A MYH10

GO term: RNA stem-loop binding
Binding to a stem-loop in an RNA molecule. An RNA stem-loop is a secondary RNA structure consisting of a double-stranded RNA (dsRNA) stem and a terminal loop.
Identifier: GO:0035613
Synonyms: RNA hairpin binding; RNA hairpin loop binding
Parent terms: is a RNA binding
